clint1
Homo sapiens, Harmonizome dataset GeneRIF Biological Term Annotations

clathrin interactor 1. This gene encodes a protein with similarity to the epsin family of endocytic adapter proteins. The encoded protein interacts with clathrin, the adapter protein AP-1 and phosphoinositides. This protein may be involved in the formation of clathrin coated vesicles and trafficking between the trans-Golgi network and endosomes. Mutations in this gene are associated with a susceptibility to schizophrenia and psychotic disorders. Alternate splicing results in multiple transcript variants. [provided by RefSeq, Sep 2010] (NCBI Entrez Gene Database, 9685)

Set type: biological term
Association: gene-biological term associations from literature-supported statements describing functions of genes
Measurement: association by literature curation

Genes (2):
- CLINT1 (clathrin interactor 1)
- GRIA1 (glutamate ionotropic receptor AMPA type subunit 1)
